GO term: voltage-gated monoatomic cation channel activity
Species: Canis lupus familiaris
Database: Gene Ontology annotations
Description: Enables the transmembrane transfer of a cation by a voltage-gated channel. A cation is a positively charged ion. A voltage-gated channel is a channel whose open state is dependent on the voltage across the membrane in which it is embedded.
Identifier: GO:0022843
Parent terms: is a voltage-gated monoatomic ion channel activity; is a monoatomic cation channel activity
Child terms with annotated genes: voltage-gated calcium channel activity (38); voltage-gated potassium channel activity (93); voltage-gated proton channel activity (1)
Aspect: molecular function
Evidence codes: IEA electronic annotation

Genes annotated directly: enables, IEA (5):
- CACNA1E (calcium voltage-gated channel subunit alpha1 E)
- PKD2 (polycystin 2, transient receptor potential cation channel)
- CATSPER1 (cation channel sperm associated 1)
- KCNQ3 (potassium voltage-gated channel subfamily Q member 3)
- HCN1 (hyperpolarization activated cyclic nucleotide gated potassium channel 1)

Further genes annotated to more specific terms (126):
KCNS2, KCNH6, KCNH4, CALHM1, CACNG2, KCNK9, KCNH2, KCNC1, KCNG3, CACNG3, KCNK3, CACNA1D, CACNG1, A0A8I3PYI8, KCNC4, KCNG4, KCNN3, KCNA4, CACNA1G, KCNC3, CACNA2D1, CACNB4, KCNA2, KCNT2, KCND2,
LRRC26, HVCN1, CACNA1H, KCNS3, KCNK17, LRRC52, HCN2, KCNB2, KCNQ5, CNGA4, HCN3, KCNK1, CATSPER2, CACNA1B, A0A8I3P4I4, KCNK6, KCNJ12, KCNE2, KCNK13, TPCN2, KCNQ2, CACNA2D4, NRROS, HCN4, CACNA1S,
CATSPER3, KCNS1, KCNK12, CACHD1, CACNG7, KCNK18, KCNK16, SCN2B, KCNA7, KCNH3, KCNJ16, KCNK10, KCNQ4, KCNJ1, KCNH7, KCNA5, KCNE3, KCNH8, CACNA1C, KCNAB1, KCNJ9, CACNG8, CACNG4, KCNE5, CACNB2,
TMC2, CACNA2D3, KCNK7, A0A8I3NFJ8, KCNJ14, KCNK15, GRM7, CACNB1, CACNA1F, TMC1, KCNAB3, KCNJ6, KCNQ1, KCNT1, CATSPER4, KCNJ15, CACNA1A, CACNG5, KCNH1, CACNB3, KCNMA1, KCNJ10, KCNJ11, RYR1, KCNC2,
KCNH5, KCNF1, KCNA3, KCNJ2, SNAP25, CACNA2D2, KCNV1, KCNJ3, KCNJ8, KCNIP2, KCNG1, KCND3, A0A8I3N421, KCNA1, KCNA10, KCNK4, KCNAB2, KCNA6, KCNB1, LRRC55, KCND1, KCNJ13, CACNA1I, KCNK5, TSPOAP1,
KCNV2
